Organism: Mus musculus
Source: miEAA, miRWalk GO mature

microRNAs (46):
mmu-miR-1a-3p, mmu-miR-96-5p, mmu-miR-541-5p, mmu-mir-483, mmu-miR-181a-5p, mmu-miR-26a-5p, mmu-miR-125b-5p, mmu-miR-92a-3p, mmu-miR-155-5p, mmu-miR-124-3p, mmu-miR-758-3p, mmu-miR-362-5p, mmu-miR-106b-5p, mmu-miR-15a-5p, mmu-miR-7578, mmu-miR-433-3p, mmu-miR-181b-5p, mmu-miR-128-3p, mmu-miR-137-3p, mmu-miR-221-3p, mmu-miR-149-5p, mmu-miR-425-5p, mmu-miR-16-5p, mmu-miR-133a-5p, mmu-let-7b-5p,
mmu-miR-30e-5p, mmu-miR-142a-3p, mmu-miR-351-5p, mmu-miR-21a-5p, mmu-miR-101a-3p, mmu-miR-24-3p, mmu-miR-34b-5p, mmu-miR-301b-3p, mmu-miR-298-5p, mmu-miR-103-3p, mmu-miR-29b-3p, mmu-miR-17-5p, mmu-miR-503-5p, mmu-miR-340-5p, mmu-miR-133a-3p, mmu-miR-136-5p, mmu-miR-122-5p, mmu-miR-223-3p, mmu-miR-7b-5p, mmu-miR-9-5p, mmu-miR-10a-5p

microRNA set: GO0043525 positive regulation of neuron apoptotic process
